Phenotype: embryonic/larval stomatogastric nervous system
Species: Drosophila melanogaster
Database: FlyBase phenotype annotations (phenotypic class, or the anatomical structure affected)
Description: A group of small, interconnected ganglia in the embryo or larva situated posterior to and between the two brain hemispheres and associated with the pharynx, esophagus, proventriculus and dorsal pouch.
Identifier: FBbt:00002628
Synonyms: larval stomatogastric nervous system
Parent terms: is a stomatogastric nervous system; part of larval central nervous system
Child terms with annotated genes: embryonic/larval hypocerebral ganglion (5); paraesophageal ganglion (5); embryonic/larval ventricular ganglion (1)

Genes whose perturbation gives this phenotype (5):
- da (daughterless): da<10> (precursor) PMID:8575623
- S (Star): S<54> PMID:11269504
- so (sine oculis): so<3> PMID:17070515
- spi (spitz): spi<2> PMID:11269504
- N (Notch): N<int.hs> (precursor) PMID:8575623; N<l1N-ts1> PMID:8575623

Further genes annotated to more specific terms (5):
l(3)01728, pros, Pink1, Ret, Gfrl
